# termination of RNA polymerase II transcription (GO:0006369)

Organism: Homo sapiens
Source: miEAA, GO Annotations indirect mature

microRNAs (328):
hsa-miR-1252-5p, hsa-miR-106a-3p, hsa-miR-764, hsa-miR-130b-5p, hsa-miR-149-3p, hsa-miR-4743-3p, hsa-miR-4783-3p, hsa-miR-1249-5p, hsa-miR-873-5p, hsa-miR-7159-5p, hsa-miR-539-5p, hsa-miR-1237-3p, hsa-miR-505-3p, hsa-miR-3150b-3p, hsa-miR-548aq-3p, hsa-miR-7-1-3p, hsa-miR-6835-3p, hsa-let-7c-5p, hsa-miR-6807-5p, hsa-miR-5196-5p, hsa-miR-647, hsa-miR-6715b-5p, hsa-miR-3934-5p, hsa-miR-147a, hsa-miR-4646-5p,
hsa-miR-4472, hsa-miR-4796-3p, hsa-miR-600, hsa-miR-301b-3p, hsa-miR-520h, hsa-miR-365a-5p, hsa-miR-3148, hsa-miR-92a-2-5p, hsa-miR-122-5p, hsa-miR-520b-3p, hsa-miR-7161-5p, hsa-miR-6817-3p, hsa-miR-627-3p, hsa-miR-676-5p, hsa-miR-644a, hsa-miR-302c-3p, hsa-miR-875-3p, hsa-miR-335-3p, hsa-miR-16-5p, hsa-miR-7-2-3p, hsa-miR-548j-3p, hsa-miR-3663-5p, hsa-miR-9500, hsa-miR-6511a-3p, hsa-miR-548az-5p,
hsa-miR-6749-3p, hsa-miR-4447, hsa-miR-548x-3p, hsa-miR-649, hsa-miR-548aj-3p, hsa-miR-15a-5p, hsa-miR-30d-5p, hsa-miR-4731-5p, hsa-miR-548bb-3p, hsa-miR-6862-5p, hsa-miR-5699-3p, hsa-miR-499b-3p, hsa-miR-520c-3p, hsa-miR-106b-5p, hsa-miR-331-3p, hsa-miR-6856-5p, hsa-miR-7-5p, hsa-miR-6861-3p, hsa-miR-20b-5p, hsa-miR-4270, hsa-miR-9-5p, hsa-miR-15b-5p, hsa-miR-518c-5p, hsa-miR-651-3p, hsa-miR-6763-5p,
hsa-miR-2467-5p, hsa-miR-373-3p, hsa-miR-4685-5p, hsa-miR-1343-5p, hsa-miR-3714, hsa-miR-30b-3p, hsa-miR-548z, hsa-miR-204-3p, hsa-miR-6823-5p, hsa-miR-526b-3p, hsa-miR-1290, hsa-miR-4733-3p, hsa-miR-615-3p, hsa-miR-6801-3p, hsa-miR-7110-3p, hsa-miR-939-5p, hsa-miR-4252, hsa-miR-6758-5p, hsa-miR-6831-3p, hsa-miR-548am-3p, hsa-miR-6862-3p, hsa-miR-4652-5p, hsa-miR-877-3p, hsa-miR-222-3p, hsa-miR-92a-3p,
hsa-miR-1909-5p, hsa-miR-548l, hsa-miR-4282, hsa-miR-301a-3p, hsa-miR-449b-5p, hsa-miR-491-5p, hsa-miR-148b-3p, hsa-miR-615-5p, hsa-miR-6797-5p, hsa-miR-421, hsa-miR-4295, hsa-miR-6786-5p, hsa-miR-6893-5p, hsa-miR-103a-3p, hsa-miR-4330, hsa-miR-513b-3p, hsa-miR-504-3p, hsa-miR-520g-3p, hsa-miR-548n, hsa-miR-155-5p, hsa-miR-532-3p, hsa-miR-519e-3p, hsa-miR-3666, hsa-miR-6754-5p, hsa-miR-7704,
hsa-miR-106a-5p, hsa-miR-4477a, hsa-miR-887-5p, hsa-miR-2277-3p, hsa-miR-29b-3p, hsa-miR-4668-5p, hsa-miR-4269, hsa-miR-1538, hsa-miR-760, hsa-miR-548ac, hsa-miR-335-5p, hsa-miR-6788-5p, hsa-miR-4476, hsa-miR-765, hsa-miR-107, hsa-miR-29c-3p, hsa-miR-302d-3p, hsa-miR-606, hsa-miR-1226-3p, hsa-miR-5693, hsa-miR-4253, hsa-miR-6129, hsa-miR-500b-3p, hsa-miR-605-3p, hsa-miR-3689b-3p,
hsa-miR-125a-3p, hsa-miR-365b-5p, hsa-miR-6785-5p, hsa-miR-6824-3p, hsa-let-7b-5p, hsa-miR-619-5p, hsa-miR-548ae-3p, hsa-miR-30c-2-3p, hsa-miR-372-3p, hsa-miR-8055, hsa-miR-6133, hsa-miR-548d-3p, hsa-miR-512-3p, hsa-miR-454-3p, hsa-miR-215-5p, hsa-miR-3150a-3p, hsa-miR-6838-5p, hsa-miR-548t-5p, hsa-miR-328-3p, hsa-miR-3652, hsa-miR-302b-3p, hsa-miR-34a-5p, hsa-miR-5582-5p, hsa-miR-1248, hsa-miR-6127,
hsa-miR-6833-3p, hsa-miR-6780a-5p, hsa-miR-5089-5p, hsa-miR-27b-5p, hsa-miR-93-5p, hsa-miR-186-3p, hsa-miR-3175, hsa-miR-3140-3p, hsa-miR-324-5p, hsa-miR-4667-3p, hsa-miR-552-3p, hsa-miR-4768-5p, hsa-miR-124-3p, hsa-miR-7853-5p, hsa-miR-6753-5p, hsa-miR-6837-5p, hsa-miR-490-3p, hsa-miR-6818-5p, hsa-miR-4739, hsa-miR-520d-3p, hsa-miR-7152-3p, hsa-miR-6835-5p, hsa-miR-192-5p, hsa-miR-6868-3p, hsa-miR-3689c,
hsa-miR-483-3p, hsa-miR-193b-3p, hsa-miR-130a-3p, hsa-miR-6077, hsa-miR-5007-3p, hsa-miR-6796-5p, hsa-miR-7106-5p, hsa-miR-24-3p, hsa-miR-424-5p, hsa-miR-6866-5p, hsa-miR-6768-5p, hsa-miR-130b-3p, hsa-miR-6779-5p, hsa-miR-4795-5p, hsa-miR-940, hsa-miR-548ah-3p, hsa-miR-4761-3p, hsa-miR-302e, hsa-miR-6885-3p, hsa-miR-6761-5p, hsa-miR-6876-5p, hsa-miR-3191-5p, hsa-miR-4421, hsa-miR-6799-5p, hsa-miR-604,
hsa-miR-296-3p, hsa-miR-34c-5p, hsa-miR-7112-5p, hsa-miR-6873-3p, hsa-miR-4652-3p, hsa-miR-1273h-5p, hsa-miR-5010-3p, hsa-miR-3622b-5p, hsa-miR-586, hsa-miR-3911, hsa-miR-3670, hsa-miR-181a-5p, hsa-miR-183-5p, hsa-miR-5087, hsa-miR-6732-5p, hsa-miR-4430, hsa-miR-432-5p, hsa-miR-186-5p, hsa-miR-6742-5p, hsa-miR-4510, hsa-miR-1180-3p, hsa-miR-6820-3p, hsa-miR-5589-5p, hsa-miR-4756-5p, hsa-miR-27a-5p,
hsa-miR-548u, hsa-miR-208a-5p, hsa-miR-4308, hsa-miR-1321, hsa-miR-198, hsa-miR-3689a-3p, hsa-miR-520a-3p, hsa-miR-6124, hsa-miR-449a, hsa-miR-6506-5p, hsa-miR-877-5p, hsa-miR-519d-3p, hsa-miR-548h-3p, hsa-miR-129-5p, hsa-miR-208b-5p, hsa-miR-92a-1-5p, hsa-miR-4797-5p, hsa-miR-4748, hsa-miR-3164, hsa-miR-20a-5p, hsa-miR-6130, hsa-miR-361-3p, hsa-miR-515-3p, hsa-miR-6791-5p, hsa-miR-105-5p,
hsa-miR-302a-3p, hsa-miR-3934-3p, hsa-miR-326, hsa-miR-4441, hsa-miR-4784, hsa-miR-17-5p, hsa-miR-4694-5p, hsa-miR-30c-1-3p, hsa-miR-195-5p, hsa-miR-1470, hsa-miR-1229-3p, hsa-miR-759, hsa-miR-3151-5p, hsa-miR-499a-3p, hsa-miR-377-3p, hsa-miR-6808-5p, hsa-miR-4533, hsa-miR-485-3p, hsa-miR-6825-5p, hsa-miR-191-3p, hsa-miR-520e-3p, hsa-miR-6809-3p, hsa-miR-4292, hsa-miR-7151-3p, hsa-miR-1915-3p,
hsa-miR-4745-3p, hsa-miR-6764-3p, hsa-miR-497-5p, hsa-miR-6762-3p, hsa-miR-4464, hsa-miR-4728-5p, hsa-miR-4469, hsa-miR-4779, hsa-miR-6511b-3p, hsa-miR-29a-3p, hsa-miR-6883-5p, hsa-miR-7113-5p, hsa-miR-4425, hsa-miR-541-5p, hsa-miR-18a-3p, hsa-miR-2114-5p, hsa-miR-4753-3p, hsa-miR-330-5p, hsa-miR-4477b, hsa-miR-6784-3p, hsa-miR-6760-3p, hsa-miR-6764-5p, hsa-miR-4747-5p, hsa-miR-6752-3p, hsa-miR-33b-3p,
hsa-miR-4524b-3p, hsa-miR-3135b, hsa-miR-6810-3p
